GLI3 human tf ARCHS4 coexpression
Homo sapiens, Enrichr library ARCHS4 TFs Coexp

Set type: genes whose expression correlates most with the named gene across public RNA-seq samples
Resource: http://amp.pharm.mssm.edu/archs4

Genes (299):
BMP2KL TTLL2 CEP57L1 GDPD2 ATP6V0E1P1 UBE3D RSPO1 POLL PAX6 ACLY ARHGAP11B ZBED4 OR7E162P SETBP1 CCDC138 TRPC5 RASAL2 BCL9 SDK2 NXN PTPRS LRRC75B GAPDHP55 AP000866.1 SAMD4B
KCNV1 DSCAM UBE2Q2P2 GRM7 TFAP2C TMEM170A VANGL2 RXYLT1 MPDZ ZNF146 TRIM24 IPO5P1 SMC3 RP11-631M6.2 TM2D1 VN1R81P DPYSL2 ZFYVE9 CBX5 TPBG SVBP ZNF286A LYARP1 FZD8 LRRN1
CTTNBP2 ZNF618 AC007386.3 GLI2 ZNF286B KTN1 GAS1 MGME1 SMO ZNF608 ZNF625 TMSB15A GRM6 ILDR2 IGFBP2 SKA2 FCF1P7 TARDBP AC108448.2 ZNF84 CDON DELEC1 CPT1C PRKXP1 LIX1
EIF1P6 CACHD1 HSPA13 FZD3 UBN1 ANKFY1 RP11-455G16.1 TSPAN18 NES BTBD7 HNRNPR LACTB2 TSPYL3 IL17RD ZNF532 MID1 SAT2 TLE1 NAV1 GATM HAUS1 ZNF423 ZNF462 CDH2 RP11-458I7.1
PCDHGB9P KAT2A FUT9 RP11-213G2.5 ATP13A5 CTD-3105H18.16 FOXG1 FRA10AC1 RP5-994D16.12 RBM14-RBM4 CCDC149 OR7E117P CDH4 OLA1 MRPS21P8 IGLON5 SHB PFN2 ZIC4 ZBBX RP4-669P10.19 USP47 FBXL12 MDK ATG4C
IGF2BP1 POMGNT1 RPAP3 NPIPP1 FBXW4 GGTLC2 MN1 EFNB2 SOX2 EEA1 NONO DACH1 RP13-93L13.1 CCNB3P1 SPIRE1 PCDHGA12 CTD-3145H4.1 STOX1 NTRK3 ZNF570 ALG1L1P MFAP2 DNAJC24 GOLGB1 HES4
C8orf74 RCOR2 MPPED2 EFNB1 AC105342.1 TENM4 MEIS2 SLITRK2 TTYH1 SPSB4 ABI2 ST8SIA2 JAKMIP2 MYT1L PRDM16 CHD7 ZNF93 FZD2 KIF7 EFHB GUSBP3 PAPOLG LHX2 SPATA1 TRMT13
BOC SRSF9P1 FGFR2 ZBED8L SEPTIN7 MYH10 CAND1 SOX9 ZNF654 PACRG TTC3 SP3P RPL17P19 TLE1P1 SKIDA1 RPL36AP41 SYCP2L AKAP11 ZIC2 NDUFA8P1 RGS20 STOX2 PRTG PPP2R1B GLG1
BCL10 TSPAN11 RP11-603K19.1 CRB2 SNRPGP14 BBIP1 SYT9 RP11-266L9.6 AC007394.3 RP11-347J14.4 TENM3 EFS SPOUT1 IGF2BP2 GAPVD1 RP11-406H23.5 TMEM98 EMSY ZKSCAN2 RP11-556O9.4 AC243687.1 PNMA8A PLEKHG4B ABL2 AC009299.5
MRPL44 DSTNP1 TAFAZZIN COL4A6 AC007238.1 AC006116.13 SRGAP3 LRRC57 RP11-497H16.5 NR2F1 FKTN CAMSAP1 TBC1D7 DTNA CLEC20A TMEM41B SALL2 MTND5P2 TIMM23B RUFY3 CTD-2521M24.13 TNRC6C IGDCC3 SMARCAD1 TMX2-CTNND1
TAOK1 SCARB2 SOX1 SYNE2 OTX1 OTX2 CNTFR ITSN1 CENPV CDK4P1 COL4A5 AC002429.5 ANKRD62 RDX RPS8P6 ATP13A1 RP11-822E23.6 ZNF460 GTF3C2 POU3F3 ZNF775 SP8 RP4-675G8.3 RNF182 DAB1
ZNF706 GAL3ST1 ZFHX4 LLNLR-285B5.1 USP3 DZIP1 SEPTIN11 ZIC1 AL138479.3 RP11-173A8.2 AC098826.5 AC007560.1 ADCY6 COL2A1 FAM13C TNRC6A RP11-211A18.2 PLEKHA8 SSX2IP HES5 RSF1 SFRP2 RANP4 ASIC2
